ZNF12 (zinc finger protein 12)
Homo sapiens, ChIP-Atlas target genes

Method: ChIP-seq peaks within 1 kb of the transcription start site, averaged over public experiments; at most 1,000 genes are listed

Genes ranked by mean peak score (1000):
NPAS4, WDR55, SESN1, CEP57L1, FEM1C, XKR7, TFPT, PRPF31, IQSEC3, HTR5A, NCOA7, THUMPD3, BRWD1, ZNF501, RNF168, PHF8, MTRNR2L2, CELSR3, EPHA10, KLHL2, GLRA1, L1CAM, DDIT4, BCKDHB, CPLX2,
ABLIM1, MTRNR2L8, S100Z, ZNF79, DSCC1, RAB37, CRYGN, HPCA, NEDD1, SNAP25, TMEM50B, SEC23B, CYB5R4, RAB30, MAPK8IP2, PPP1R9A, BARHL1, TMEM144, CCDC184, TBX3, ARID5A, TBC1D14, CHGB, SST, JAKMIP1,
STK11IP, SACK1D, PKM, MED11, TOMM20, R3HCC1L, ITGB3BP, EFCAB7, EVI5, USP53, SLC25A20, EIF4EBP2, RAD23B, MED15, SCRT1, NPPB, TMEM59, RAB12, RFLNB, COQ2, LHFPL5, TIPARP, SLC25A24, APPBP2, PRAME,
ARIH1, FADS2, GDAP1L1, LCOR, STX16, EFR3B, MMAA, HES3, UNC80, ZMYND19, SLC39A3, ANK1, STXBP5, SUFU, ZNF138, RNF170, CORO2B, METTL3, GTF3C3, MIA2, SVOP, GRM1, CYP20A1, SRRM3, RBM12B,
PTPRN, INTS7, DTL, PEX3, ADAT2, STMN3, SCGN, DNAJC11, NEK1, NF2, ADH5, SDCCAG8, CEP170, FAM227B, DTWD1, RANBP3, ARHGAP24, CCDC88A, OSER1, PAXBP1, DNAJC6, METAP1, VGF, LSM10, ZFPM2,
VRK2, PDE11A, CEP135, WDR36, CARD10, VWC2L, PIK3R3, SLC12A5, ALDH7A1, MRPL44, CCNC, SLC60A2, KANSL3, TRIM44, MRPL40, MED23, HIRA, SEZ6, ZNF888, TRIQK, ATL3, MRNIP, TMEM242, TMEM230, CCNG1,
MARCHF4, NTSR2, DIP2C-AS1, H4C12, CEP295, RASSF6, EIF2S2, CHRM4, UFD1, MYH7B, GSS, CDC45, SLC35B4, SDHAF3, SAMTOR, CDK5RAP1, AARS2, SMARCE1, HNRNPD, PDE1C, TRIP4, SCAMP5, CCDC92B, GJA10, HEMK2,
PPM1H, TREML1, WDR74, ZCCHC7, ZNF391, ABCA3, STEAP1B, BRD1, MGST2, NF1, TMEM181, MOV10, CHRNB2, RPL31, RBM28, POLR2J3, STAT3, OGDHL, RBM45, MTF2, NUF2, ZNF808, KCNK12, FRMD6, PDE4C,
GRM2, PGBD5, THG1L, CASP3, BTK, TAF10, SRSF7, DPY19L4, GMFB, FGD4, UTP11, HS3ST2, MMP24, PPARGC1B, NUP214, STEAP1, LRRC37A3, MFF, PLEKHM3, PRMT5, RAD54L2, SCG3, COL21A1, CCN1, FUT5,
CPNE9, DCAF10, TRDMT1, SF3A3, DTD2, CAMLG, NET1, EIF2D, SLC30A6, WDR53, FBXO45, KCNH6, JAML, PCNA, UCHL5, TACO1, RO60, IPO4, SLC45A4, ZNF165, LRRCC1, INTS12, GSTCD, SERPINB6, TMED5,
CCDC18, NBPF1, ANKRD36C, SUPT3H, H4C11, SUPT7L, SLC4A1AP, CDC27, STX18, ANKRD36, RNF130, SPOP, GDAP1, SIRT4, TOP3B, SRSF2, MFSD11, GMCL1, RABGGTA, HDAC2, IFT56, TANK, PMS2, AIMP2, MAGOH,
SRP54, CRH, BUB1B, KBTBD2, APOH, HOOK3, GCFC2, DDX1, ODC1, MARCHF7, EEF1AKMT1, PMVK, CNTRL, C5, NDUFS3, KBTBD4, ACTL6B, IMP3, RPTOR, HBQ1, E2F6, TRMO, SERPIND1, UTS2B, CCDC50,
ITFG2, SSBP1, AP3S2, ZNF566, PRDX1, DLL1, RCE1, IRF9, TSEN54, SIGIRR, CASKIN2, RANBP2, WTAP, SOD2, SEPTIN7, TUBGCP3, TSEN15, RPL23A, POLR3B, SLC7A6OS, PRMT7, OPA1, FUS, CCNL1, AMBRA1,
AURKAIP1, TEFM, AP3B2, HPCAL1, H4C15, H4C14, CMPK1, GPT, DNMT3A, TIGD1, POLDIP3, EIF4E2, USP30, RBBP5, SLC7A11, SLC35F5, TMEM126A, NRSN1, LTV1, SUGP1, MAU2, RPL5, NEURL2, CTSA, GTF2H2C,
GPN2, TGFBR2, MNAT1, YIF1A, EPM2A, AAR2, SLC44A1, GPR78, MRPS33, DIABLO, TMEM41A, HECTD1, HEATR5A, GTF2H2, KIF15, KIAA1143, HMGA1, PRR3, GNL1, CHN2, PSMD3, CDIP1, ZBTB45, UBE2L3, SPG11,
TPTE2, SCFD1, TMA16, RFC1, EXOC2, SH3BP5, SREK1IP1, CWC27, ESR1, NME1-NME2, NME1, GPR158, NGEF, ZMPSTE24, SCRT2, NDUFS7, DSTYK, ATRN, POLE4, DHX40, DYNLT2B, TMEM106B, H4C3, DHDDS, PAQR4,
TTC4, SNRPB, IDH1, DAGLB, COPS7B, LRRC59, PBLD, HNRNPH3, RPL26L1, GTF2B, TBC1D19, NDUFAF1, ERCC6L2, FLT3LG, DCP1A, TATDN3, NSL1, CLVS1, BAZ2B, TVP23B, TCTN1, ZNF843, CDC42SE2, ASPH, APBB1,
B4GALNT1, YBEY, MCM3AP, CCDC68, TMEM101, RPL37, CASC3, C15orf40, MRPS31, RSPH3, HGD, ARL6IP1, SMIM15, MST1, H6PD, ZBTB35, RINT1, ZNF74, KLHL12, RPS7, ASCC3, YARS1, S100PBP, MITD1, FBXL18,
VPS29, RAD9B, NOP14, GRK4, GOLPH3, ADGRF2P, BMS1, KLHL20, CHMP7, CHMP2B, MTIF2, ANKHD1-EIF4EBP3, ANKHD1, GTF2H2C_2, DUS2, DHRS4, DDX28, RAPGEF5, PPT1, NOL7, NDUFAF5, ESF1, VNN3P, KDM3A, UBE2Q1,
NAGK, CERS6, DNAH14, AASDH, AGPS, LAMP1, ZCWPW1, MEPCE, FRA10AC1, UAP1, AGK, SCAND3, NSUN4, TPK1, NFE2L2, PET117, KAT14, CDC73, CFAP418, SRSF6, ADAM17, GOT2, NUP153, INTS5, C3orf86P,
WDR48, SETMAR, SCN11A, POLR3E, CPPED1, LUC7L, ACTR3, STK25, MRPS18C, HELQ, GINS3, ZSCAN26, COPS6, SCAMP3, RNF103, INTS2, WASHC2C, ABCC6, PSMA1, RAD50, ERO1B, ZSCAN22, JMJD1C, YOD1, TMEM186,
PMM2, ASNS, HEXA, ANKRD36B, SELENOT, GSTA4, DARS2, CENPL, RRP1B, MARCHF8, HSF2BP, SULT1A4, SULT1A3, LEMD3, TPH2, SCAND1, MRPL55, C1orf53, MTX2, DPP8, RUNDC3A, SLX1B, SLX1A, BOLA2B, BOLA2,
PCSK9, CMTR2, NABP1, ZSCAN30, CHGA, CALM1, BLOC1S6, RRN3, NUP54, CUEDC1, RCL1, CDC16, COX18, TRMT61B, TNPO1, PKP4, SNF8, NRL, DYNLT2, MSL2, ERMARD, CRBN, FAM149B1, ECD, DMAP1,
CLK1, ZNF385B, VTA1, NMBR, PGBD2, ZC3H6, NR1H3, ACP2, ZNF564, TMEM140, KDM1A, TSPAN10, PHACTR4, NPLOC4, MLF1, HRH3, CEBPG, SLC24A1, MRPL58, MPHOSPH10, MCEE, INTS14, SH2B3, COQ8A, ZSWIM3,
ACOT8, UGT2B10, PHF3, AIP, ACYP2, PLK4, VAMP5, PPA2, LSM5, FRG1, NSUN3, MRPL39, KIAA1958, DHFR2, HSDL2-AS1, H1-4, SUPV3L1, ZNFX1, SERPINA4, ZNF292, UBOX5, SLC25A21, GATB, FASTKD5, DHRS2,
SIRT1, HINT3, NBN, P2RY8, PAFAH2, NME6, THAP7, SRXN1, LZTR1, FBXW2, FAM3C, CTNNB1, ZNG1E, ZNG1C, DNER, PPIG, PCID2, CUL4A, CFAP46, TRAPPC8, EFCAB13, RTL10, GNB1L, DNAH7, TSLIG3B,
XKR9, NEXN, LACTB2, TRIB1, LMBR1L, TTI2, TMX4, DPP3, MDM4, LAMTOR5, ZNF337, TOR1A, WDR11, PSMD14, LATS1, RAN, TEX14, RAD51C, CISD1, ATF2, AHI1, ZNF425, ZNF398, CALM2, TRNT1,
TPD52L1, NOC3L, LSM8, BTBD9, THNSL1, THADA, MBNL1, GALK2, ALG10, ZC3H15, KCNH4, GORASP2, DNAJC2, SRP19, USPL1, HMGB1, TOMM5, CLTC, SAYSD1, EIF1AD, BANF1, RABGEF1, SYNJ1, SUMF1, SNRPB2,
SMIM26, SMAD4, PPIL2, PRKRA, PJVK, HNRNPH1, FANCL, TRUB1, NDUFC2-KCTD14, NDUFC2, GRIA2, FAM133B, ING3, SF3B5, NINJ2, NCOA3, KCTD5, ATP5MC2, EXOSC6, CHPT1, BTBD10, MRPL17, ZSCAN12, LRP6, RPS20,
RBM12, LARP1, CPNE1, CETN3, ANGPTL8, RPS27L, POLR3D, MPDU1, LOC100996842, DCPS, ATP5F1B, RBMXL1, KYAT3, KCNB1, NSFL1C, DNAJC10, CFAP298-TCP10L, CFAP298, ACBD6, TMEM248, SYP, ABHD1, DRG2, ACSL6, RNASEH1,
SEC22B, PKIG, PCBP2, NHLRC1, MTHFD2L, FOXJ3, USP14, SEPSECS, KRR1, HUS1, ID2, GARS1, RPL15, NKIRAS1, MFAP3, FAM114A2, PTP4A2, MYLIP, SPIDR, RMND5A, LONP2, DUS1L, ABCC11, ZKSCAN4, XRN2,
GANAB, TMEM50A, TCAIM, TARDBP, SLC30A5, PEAK1, HMG20A, TMED1, SF3B6, RPP21, PRMT9, IL15RA, H2BC17, H2AC17, FAM228B, IFT38, TINF2, SMAD5, PRKDC, MRPL3, MCM4, ITPRID2, VCF1, MTNAP1, ATP6V1B2,
URGCP, UBE2D4, SAR1B, DDX21, RBL1, MOCS3, DPM1, LYPLA1, COMMD2, ATR, AQR, PSMG4, MTR, ITGAV, FAM120B, SULT6B1, SNRPD1, MTMR2, CEBPZOS, MDP1, FNTB, C1QL4, DNAJC24, DCDC1, CSTF1,
AURKA, EIF2B3, CDCA7, ATF3, TIGD2, SMIM38, SERPINB1, MRPL21, LIX1L, IGHMBP2, ZCCHC3, HNMT, DEF6, COPS2, UBR2, PACSIN2, ETNK1, TTC33, SMG8, PDLIM7, CCDC59, TM9SF1, PPP4R3B, ARF6, UGDH,
SRSF11, AJUBA, DNAJC19, XYLB, PANK3, EFTUD2, DNAAF19, PCNX4, BOLA2-SMG1P6, SCPEP1, SCAF11, FUT8, COX5B, COMMD9, IARS1, HPR, FBXO4, DNAJC25-GNG10, DNAJC25, SLC35A3, RBM18, NSUN5, MRRF, LDAH, CREBL2,
BCL7C, PA2G4, INKA2, COPS8, UTP3, SRFBP1, POLR3G, MBTPS2, MBLAC2, KIF2A, KIAA1586, DISC1, ARID1A, XKR4, METTL9, C17orf75, TTC5, SEZ6L2, ASPHD1, GOSR1, FGFBP3, CTXN2, HYAL4, CSE1L, MOB4,
EIF3E, DCAF11, C10orf88, SUN1, RHOB, KDM4A, ELP1, EIF5A2, ABITRAM, TTC23L, SKP1, CRKL, PGBD4, EMC7, VAMP4, MRPL53, C18orf21, ZNF133, SEC24A, THOC3, SLC25A51, NAB2, RIPPLY2, OSBPL8, FAN1,
SRSF10, MRPL4, HES6, PRORP, PPP2R3C, MAT2A, H2BC21, H2AC21, H2AC20, ABCF1, PLS1, MAP2K6, RPS12, ZNF451, NOL11, HACE1, SLC38A1, GNG4, MMADHC, ARMC5, PELI1, ZNF180, ZCCHC4, PBK, NUS1,
HMGN4, FITM2, EXD1, COMMD1, CHP1, TMEM116, RPS3A, PLOD2, MTHFD2, ERP29, CCT4, CLCN7, ZNF621, SMARCD2, NPRL2, CYB561D2, TMEM268, ATP5MC3, SYTL3, RRM2B, JSRP1, NOMO2, SNRPG, RPL10A, VPS72,
DPY30, ASAH2B, ZNF518A, UBAP1, TOR1AIP1, PITRM1, PGRMC2, NXF1, LARS2, EEF2K, RUSF1, RGP1, GBA2, ZFYVE27, U2SURP, TP53I3, PSMF1, ZKSCAN8, REEP3, ZC3H11A, RSL1D1, EPRS1, ENOSF1, AFTPH, HNRNPF
